xanthinuria  type I pathway
Rattus norvegicus, Rat Genome Database Pathway Ontology annotations

Xanthinuria is a rare genetic disorder due to alterations in the purine metabolic pathway causing accumulation of xanthine and resulting in a range of symptoms. Of the two types of clinically related disorders, type I is caused by genetic defects in the xanthine dehydrogenase enzyme.

Identifier: PW:0001591
Synonyms: xanthinuria disease pathway, type I
Parent terms: is a xanthinuria pathway
Evidence codes: ISO sequence orthology

Genes annotated directly: ISO from SMPDB (37):
- Ada (adenosine deaminase)
- Adcy10 (adenylate cyclase 10)
- Adsl (adenylosuccinate lyase)
- Adss2 (adenylosuccinate synthase 2)
- Ak1 (adenylate kinase 1)
- Ampd1 (adenosine monophosphate deaminase 1)
- Aprt (adenine phosphoribosyl transferase)
- Atad1 (ATPase family, AAA domain containing 1)
- Atic (5-aminoimidazole-4-carboxamide ribonucleotide formyltransferase/IMP cyclohydrolase)
- Dguok (deoxyguanosine kinase)
- Entpd5 (ectonucleoside triphosphate diphosphohydrolase 5)
- Entpd8 (ectonucleoside triphosphate diphosphohydrolase 8)
- Gart (phosphoribosylglycinamide formyltransferase, phosphoribosylglycinamide synthetase, phosphoribosylaminoimidazole synthetase)
- Gda (guanine deaminase)
- Gmpr (guanosine monophosphate reductase)
- Gmps (guanosine monophosphate synthase)
- Gucy1a2 (guanylate cyclase 1 soluble subunit alpha 2)
- Gucy1b1 (guanylate cyclase 1 soluble subunit beta 1)
- Guk1 (guanylate kinase 1)
- Hprt1 (hypoxanthine phosphoribosyltransferase 1)
- Impdh1 (inosine monophosphate dehydrogenase 1)
- Itpa (inosine triphosphatase)
- Nme6 (NME/NM23 nucleoside diphosphate kinase 6)
- Nt5c2 (5'-nucleotidase, cytosolic II)
- Nudt2 (nudix hydrolase 2)
- Nudt5 (nudix hydrolase 5)
- Paics (phosphoribosylaminoimidazole carboxylase and phosphoribosylaminoimidazolesuccinocarboxamide synthase)
- Pde10a (phosphodiesterase 10A)
- Pde4d (phosphodiesterase 4D)
- Pfas (phosphoribosylformylglycinamidine synthase)
- Pnp (purine nucleoside phosphorylase)
- Ppat (phosphoribosyl pyrophosphate amidotransferase)
- Prps1l1 (phosphoribosyl pyrophosphate synthetase 1-like 1)
- Rrm1 (ribonucleotide reductase catalytic subunit M1)
- Rrm2 (ribonucleotide reductase regulatory subunit M2)
- Txn1 (thioredoxin 1)
- Xdh (xanthine dehydrogenase)
